# PMC8299217-mmc3.xlsx-FOXJ1 High Ciliated Cells-Unnamed 6 FOXJ1

Organism: Homo sapiens
Source: Enrichr library Rummagene transcription factors
Set type: gene sets mined from supplementary tables of open-access papers
Resource: https://rummagene.com/

Genes (153):
ACACA AHNAK2 APBB1 ARL3 ATP2A2 BAIAP3 CALM1 CC2D2A CCDC180 CCDC80 CCT3 CD74 CDHR3 CDKN1A CEP126 CFAP126 CFAP263 CFAP276 CFAP36 CFAP45 CFAP53 CKB CLXN COBL CP
CYB561 CYP4B1 DHCR24 DNAAF11 DNAJA1 DNAJA4 DNAJB1 DNAJB2 DRC1 DRC10 DYNLL1 DZIP3 ENKUR ENPP5 ERG28 ERP29 FAM216B FHAD1 FKBP5 FTH1 GON7 GSTA1 GSTA2 GSTA3 GSTA5
HDLBP HOMER2 HSP90AA1 HSP90AA4P HSP90AB1 HSP90AB3P HSP90B1 HSP90B2P HSPA8 HSPBP1 HSPD1 HSPH1 IFI27 IFI27L1 IFI27L2 IFITM2 IFITM3 IFT22 IGFBP5 IGFBP7 IL5RA IPO11 JPT2 KIF21A KRT18
KRT19 LCN2 LDLR LDLRAD1 LRP11 LRRC10B MAP1A MAP6 MAPK8IP1 MGAT5 MGLL MORN5 MPV17L MS4A8 MSMO1 MUC15 MUC16 NELL2 NFE2L1 NUDC NWD1 OAZ1 OSBPL6 P4HTM PBXIP1
PIERCE1 PIGR POLR2I PPIL6 PROM1 PSAP PSCA PTGES3 PTPRT RAB36 RBM3 RETREG1 RIBC2 RSPH1 RSPH3 SAA1 SAA2 SAMHD1 SARAF SAT1 SCGB2A1 SCGB2A2 SCO2 SEC14L3 SERF2
SLPI SOD1 SPATA18 SPATS2L SPTLC2 SQLE TBC1D8 TCTN1 TEKT1 TIPE1 TMC5 TMSB10 TMX4 TNFAIP2 TPPP3 TSPAN1 TUBA1A TUBB4B TXLNB UBE2H UCHL1 UFC1 UGT2A1 UPF1 VWA3B
WFDC2 ZMYND10 ZNF106

Study: PMC8299217
